Organism: Homo sapiens
Source: SMPDB, Enrichment Map gene sets

Genes (47):
- ABCC8 (ATP binding cassette subfamily C member 8)
- ABCC9 (ATP binding cassette subfamily C member 9)
- ADRB1 (adrenoceptor beta 1)
- ALG10B (ALG10 alpha-1,2-glucosyltransferase B)
- ATP1A1 (ATPase Na+/K+ transporting subunit alpha 1)
- ATP1A2 (ATPase Na+/K+ transporting subunit alpha 2)
- ATP1A3 (ATPase Na+/K+ transporting subunit alpha 3)
- ATP1A4 (ATPase Na+/K+ transporting subunit alpha 4)
- ATP1B1 (ATPase Na+/K+ transporting subunit beta 1)
- ATP1B2 (ATPase Na+/K+ transporting subunit beta 2)
- ATP1B3 (ATPase Na+/K+ transporting subunit beta 3)
- ATP1B4 (ATPase Na+/K+ transporting family member beta 4)
- ATP2A2 (ATPase sarcoplasmic/endoplasmic reticulum Ca2+ transporting 2)
- CACNA1C (calcium voltage-gated channel subunit alpha1 C)
- CACNA1G (calcium voltage-gated channel subunit alpha1 G)
- CACNA1H (calcium voltage-gated channel subunit alpha1 H)
- CACNA2D2 (calcium voltage-gated channel auxiliary subunit alpha2delta 2)
- CACNB1 (calcium voltage-gated channel auxiliary subunit beta 1)
- CHRM2 (cholinergic receptor muscarinic 2)
- DLG1 (discs large MAGUK scaffold protein 1)
- FXYD2 (FXYD domain containing ion transport regulator 2)
- HCN4 (hyperpolarization activated cyclic nucleotide gated potassium channel 4)
- KCNA5 (potassium voltage-gated channel subfamily A member 5)
- KCND3 (potassium voltage-gated channel subfamily D member 3)
- KCNE1 (potassium voltage-gated channel subfamily E regulatory subunit 1)
- KCNE2 (potassium voltage-gated channel subfamily E regulatory subunit 2)
- KCNH2 (potassium voltage-gated channel subfamily H member 2)
- KCNIP2 (potassium voltage-gated channel interacting protein 2)
- KCNJ11 (potassium inwardly rectifying channel subfamily J member 11)
- KCNJ2 (potassium inwardly rectifying channel subfamily J member 2)
- KCNJ3 (potassium inwardly rectifying channel subfamily J member 3)
- KCNJ4 (potassium inwardly rectifying channel subfamily J member 4)
- KCNJ5 (potassium inwardly rectifying channel subfamily J member 5)
- KCNJ8 (potassium inwardly rectifying channel subfamily J member 8)
- KCNK1 (potassium two pore domain channel subfamily K member 1)
- KCNQ1 (potassium voltage-gated channel subfamily Q member 1)
- PLN (phospholamban)
- PRKACA (protein kinase cAMP-activated catalytic subunit alpha)
- PRKAR1A (protein kinase cAMP-dependent type I regulatory subunit alpha)
- RYR2 (ryanodine receptor 2)
- SCN5A (sodium voltage-gated channel alpha subunit 5)
- SLC8A1 (solute carrier family 8 member A1)
- SNTA1 (syntrophin alpha 1)
- SNTB1 (syntrophin beta 1)
- SNTB2 (syntrophin beta 2)
- TPM1 (tropomyosin 1)
- TPM2 (tropomyosin 2)

Pathway: Nitrendipine Action Pathway
Identifier: SMP0000382
